# Orofaciodigital syndrome type 5 ORPHA:2919

Organism: Homo sapiens
Source: Enrichr library Orphanet Augmented 2021
Set type: genes associated with a disease
Resource: http://www.orphadata.org/

Genes (101):
ZNF143, RGS17P1, LINS1, PRPF18, THAP6, MYNN, TIFA, ASTE1, MAP3K1, SCYL3, GTF2B, ATF1, TRMO, ELF1, RIT1, AC093642, ANKRD49, LIPT1, TTC32, RAD51B, SWT1, RNFT1, TENT2, CLEC2D, CASP8,
ZMYM5, MITD1, PTPN2, RHOH, CD58, NMI, CTBS, ANXA2R, AC006978, NT5C3A, CEP135, ZNF586, FAM76B, TANK, ZC3HAV1, CCDC59, GIMAP2, EAF2, BLOC1S5, ARHGAP15, RAD9B, NCK1, FSAF1, BAZ1A, ZNF230,
MAP3K8, LY9, C5orf58, C3orf38, NBN, HUS1, HELQ, TNFAIP8, SYF2, ATG3, PLEKHF2, ADPRM, P2RY10, CRLF3, TBK1, NGLY1, ZNF564, CDC14A, OMA1, TUT7, TCEANC, CD226, IL15, STK17B, DDX59,
CYP20A1, PTPN22, MTRF1, ZNF394, TATDN3, TXK, USP15, GPR18, BNIP2, NSUN3, ZNF267, MBD4, TRIM34, LSM8, DCLRE1C, METTL4, THAP1, IRAK4, RP2, MCM9, ING3, PATL2, HSPBAP1, PIGB, TEC,
SPRTN
